# CFPAC1

Organism: Homo sapiens
Source: Harmonizome dataset CCLE Cell Line Gene CNV Profiles
Set type: cell line
Association: gene-cell line associations by copy number variation of gene across cell lines
Measurement: copy number variation by microarray

This line was derived from a pancreatic duct adenocarcinoma (liver metastasis) from a patient with cystic fibrosis. (BRENDA Tissue and Enzyme Source Ontology, BTO_0004738)

High copy number (162):
NOPCHAP1, SHLD2, PHKB, CEP170, ZC3H18, JAK1, SEC61A2, DHTKD1, LOC643733, DUSP14, PTEN, ECHS1, MIR3944, PAOX, LGSN, GLOD4, GYG2P1, OR11H12, HNF1B, DDX52, SYNRG, TTTY15, GPR179, MRPL45, USP25,
USP20, RPTOR, LOC440434, KHDRBS2, THAP4, ATG4B, DTYMK, YWHAEP7, DOCK8, LOC642426, SPACA5B, SPACA5, BRCA2, IGSF9B, ING5, MIR548A2, KIF1B, D2HGDH, PHF3, PTP4A1, CFH, GAL3ST2, KRT20, KRTAP4-1, KRTAP4-2,
KRTAP4-5, KRTAP4-4, KRTAP4-6, KRTAP4-3, KRTAP9-1, KRTAP4-12, KRTAP4-11, KRT12, KRT23, KRTAP9-9, KRTAP4-9, KRTAP9-4, KRTAP2-3, KRT39, KRTAP3-1, KRTAP3-2, KRTAP3-3, KRT40, KRTAP1-3, KRTAP1-5, KRTAP1-1, KRTAP2-2, KRTAP2-1, KRT10-AS1, KRT28,
KRT10, KRTAP2-4, MCEE, KRT25, KRT26, KRT27, TAPT1-AS1, ZBED11, TAPT1, ZNF518B, FGFBP2, FGFBP1, FBXL5, QDPR, CLRN2, BST1, C1QTNF7, CD38, DCAF16, NCAPG, KRT24, GJD3, LINC01085, MIR572, HS3ST1,
CLNK, MED28, FAM184B, HSP90AB2P, SLC2A9, LCORL, CC2D2A, CPEB2-DT, CPEB2, KRT222, KRTAP4-8, LDB2, LINC01096, NKX3-2, LINC01097, MIR5091, LASP1NB, SOCS7, PROM1, CDC6, RARA, LRRC37A11P, TNS4, TOP2A, MIR4726,
SPMAP1, MIR4727, SNORA21, RPL23, LASP1, EPOP, FBXO47, RAB28, LOC100131347, MIR4734, DHX15, BOD1L1, IGFBP4, CCR7, SMARCE1, WIPF2, MSL1, PCGF2, CWC25, RAPGEFL1, PIP4K2B, CISD3, PSMB3, NR1D1, MLLT6,
LOC100505912, MIR573, MIR4275, LGI2, SEPSECS, SEPSECS-DT, CCDC149, MIR3138, RABGAP1L, KCNIP4-IT1, TBC1D19, STIM2

Low copy number (872):
DCAF12L2, UBTFL1, ZNF705B, EPHA1-AS1, GPRC5A, LOC644669, KLRC2, USP32P2, HTR2C, NCOA7, LGALS9C, ZNF705G, ABTB3, MYO1H, CXADRP3, GYG2, MIR3156-2, ANKRD20A5P, CYP4F35P, USP14, THOC1, POTEC, NAPG, VAPA, LRRC30,
CIDEA, AFG3L2, CEP76, TUBB6, PTPN2, PSMG2, NDC80, CHMP1B, SCN7A, LINC00470, ADCYAP1, TYMS, TYMSOS, CLUL1, CETN1, MIR4526, TWSG1, NDUFV2, RALBP1, RAB12, B3GALT1, TXNDC2, PPP4R1, LOC100192426, LINC00668,
LINC00526, SMCHD1, SPIRE1, CBX3P2, DLGAP1-AS1, METTL4, PRELID3A, SEH1L, MPPE1, YES1, LOC100506124, TTC21B-AS1, TTC21B, MIR5190, LDLRAD4-AS1, AK3, MC2R, ZNF519, MC5R, DLGAP1-AS3, CEP192, MTCL1, ARHGAP28, AKAIN1, MYL12B,
MIR3976, TMEM200C, PLXNC1, ZBTB14, TGIF1, GNAL, MYL12A, MIR4317, ANKRD12, APCDD1, LOC727896, LPIN2, MIMS1, ROCK1P1, LINC00667, ANKRD30B, DLGAP1-AS5, MYOM1, EPB41L3, GALNT3, RNMT, ALDH1L2, GCG, FAP, DPP4,
GCA, RAB31, PIEZO2, BCHE, GRM5, DNASE2, JUNB, RTBDN, PRDX2, RNASEH2A, EMILIN2, SNORD41, MAST1, GCDH, KLF1, SYCE2, TRIR, GET3, HOOK2, BEST2, ELAC1, SMAD4, IFIH1, ENTR1, PMPCA,
SEC16A, C9orf163, INPP5E, LCN1, OBP2A, PAEP, LINC01502, PALM3, DCAF15, PODNL1, IL27RA, RLN3, CC2D1A, BRME1, LCN9, SOHLH1, IER2, STX10, TRMT1, LYL1, NACC1, TMEM250, SNORA70F, UBAC1, GIPC1,
PTGER1, ADGRE5, DDX39A, FBXW9, GADD45GIP1, RAD23A, DAND5, MAN2B1, DHPS, WDR83, WDR83OS, FARSA, CALR, TNPO2, PSMD14, RFX1, ADGRL1, ASF1B, LOC100507373, PRKACA, LOC113230, SAMD1, MIR24-2, MIR27A, MIR23A,
MIR23AHG, MIR181C, NANOS3, MIR181D, C19orf53, YJU2B, MRI1, ZSWIM4, GLT6D1, CACNA1A, MYMK, LAMA1, MIR3922, DPP7, CLIC3, PTGDS, LCNL1, PAXX, LCN12, C8G, SLC38A11, SCN2A, GRB14, SCN3A, BRD3OS,
LCN15, LCN8, DIPK1B, SNORA17A, LCN10, SNHG7, LCN6, LOC100128593, SNORA17B, CCDC183-AS1, TMEM141, CCDC183, FAM163B, MIR3689B, MIR3689F, MIR3689A, MIR3689D2, MIR3689E, FCN2, FCN1, MIR3689C, MIR3689D1, SLC41A2, KCNT1, CAMSAP1,
PKN1, ODF2, ENOSF1, CERCAM, SLC25A25-AS1, PTGES2-DT, PTGES2, BBLN, ZNF791, ZNF564, COQ4, SLC27A4, TRUB2, SWI5, MIR219A2, GOLGA2, URM1, MIR219B, PLSCR2, PLSCR4, GTF3C4, SNORD36B, CACFD1, SNORD36C, SNORD36A,
MED22, SLC2A6, STKLD1, REXO4, ADAMTS13, RPL7A, SURF1, SURF6, SURF4, SNORD24, SURF2, TTF1, GBGT1, OBP2B, MIR4674, AGPAT2, EGFL7, MIR126, ZNF442, STK39, H3-5, ZNF799, NR4A2, GPD2, ERMN,
ACVR1, LOC401557, NFIX, ZMYND19, PPP1R26-AS1, FBXW5, MAMDC4, MIR4292, AJM1, PHPT1, EDF1, MIR4479, RABL6, TRAF2, MIR3621, LRRC26, GRIN1, SCN1A, COBLL1, SAPCD2, ENTPD2, MAN1B1-DT, MAN1B1, FUT7, UAP1L1,
NPDC1, LINC02908, ABCA2, DPH7, GLE1, SLC25A25, NAIF1, ZNF709, CIZ1, MIR3154, MIR199B, EEIG1, DPM2, PIP5KL1, ST6GALNAC4, ST6GALNAC6, MIR4785, SLC4A10, TBR1, DDX31, BARHL1, MED27, RALGDS, ZNF433, ZNF763,
RESF1, ZER1, ZNF491, ZNF440, MIR602, PLPP7, EHMT1, SNORD62B, SNORD62A, PRRC2B, TMEM203, ANAPC2, STPG3-AS1, SLC34A3, CYSRT1, STPG3, TUBB4B, SSNA1, CIMIP2A, RNF224, TPRN, RNF208, NDOR1, NRARP, NELFB,
RNU6ATAC, UCK1, WDSUB1, ACVR1C, CYTIP, UPP2, PLOD2, POMT1, QRFP, C9orf78, ARRDC1, ARRDC1-AS1, PPP1R26, ADAMTSL2, FIGN, NACC2, MRPL41, MIR2861, MIR3960, CDK9, FPGS, PTRH1, STXBP1, MIR3911, CFAP157,
SH2D3C, TOR2A, TTC16, DNM1, MIR4669, AK1, MIR4672, ZNF833P, ZNF823, ZBTB43, CFAP77, OLFM1, SPACA9, SETX, GTF3C5, ZNF563, XIRP2, CELP, LOC100506100, ZDHHC12, PKN3, SH3GLB2, DOLK, TBC1D13, PHYHD1,
LRRC8A, SPOUT1, ENDOG, ZNF439, ZBTB34, ZNF441, AIF1L, ANGPTL2, FAM78A, GALNT5, DBH, NTMT1, ASB6, PTGES, TOR1A, TOR1B, CD302, NSMF, ENTPD8, NOXA1, PIERCE1, MRPS2, ENG, ZNF79, RPL12,
SNORA65, LCN2, SCN9A, KCNH7, ZNF627, PLSCR1, ZNF20, DENND5B-AS1, DYNC2I2, SPTAN1, NTNG2, LINC00963, GFI1B, C9orf50, LINC02913, SET, IER5L, ZNF878, KYAT1, NUP188, ZNF69, RXRA, EIF3G, MIR4322, S1PR2,
DNMT1, SNORD105B, SNORD105, P2RY11, WDR5, SHFL, MARCHF7, CCDC148-AS1, SARDH, TSC1, FIBCD1, MIR3976HG, C18orf61, BRD3, SLC2A8, LRSAM1, LOC100144595, NIBAN2, ACP5, CRAT, ITGB6, AMN1, ZNF625, AK8, ETFBKMT,
ZNF44, ZNF788P, ZNF136, ZNF625-ZNF20, ABO, ZNF653, DNLZ, CARD9, ECSIT, ELAVL3, PRKCSH, ELOF1, CNN1, ODAD3, RGL3, SWSAP1, EPOR, CEL, MIGA2, DOLPP1, ZNF700, NUP214, RDH8, PKP4, DNM1L,
PRRX2, ARL6IP6, PNPLA7, LINC02907, GARNL3, TMEM205, PLPPR2, RAB3D, ANGPTL8, YIPF2, TIMM29, ZNF443, MIR199A1, TMED1, MIR4673, TANK, RBMS1, PTPA, GPSM1, DKFZP434A062, MIR1181, LOC100507205, ZNF844, RALGPS1, PPAN-P2RY11,
PPAN, C3P1, CDC37, TYK2, MIR129-2, MIR670, HNRNPKP3, RPRM, API5, INTS13, PDE4A, FGD4, STAM2, MIR4773-2, MIR4773-1, TNFAIP6, RBM43, NMI, RIF1, ARL5A, SNAPC4, CDKN2D, KRI1, ATG4D, MIR1238,
S1PR5, EXOSC2, CCDC159, KANK2, MIR638, ZNF414, PRAM1, RAPGEF1, C19orf38, CARM1, ADAMTS10, C11orf96, SEC14L1P1, ACCS, MRPL4, OR7G3, OR7G1, ICAM1, COL5A3, FDX2, ZGLP1, RAVER1, ANGPTL6, MBD3L1, MUC16,
FBXL12, OR1M1, OR7G2, ZNF846, ZNF812P, ZNF177, ZNF559-ZNF177, ZNF699, ZNF559, OR7E24, OR7D4, ZNF561, ZNF561-AS1, LDLRAD4, UBL5, ZNF266, ZNF562, PIN1, TTC17, OR7D2, ZNF426, HSD17B12, RPS28, CD82, NDUFA7,
ZNF558, ACTL9, OR2Z1, CD320, MIR3973, FJX1, AP1M2, LOC100272217, PLA2R1, OR52N1, PRDM12, OR52N5, SPC24, TSPAN16, DOCK6, QTRT1, LHX3, SLC44A2, RAG1, MARCHF2, CERS4, RAB11B, MIR4999, RAB11B-AS1, ANGPTL4,
HNRNPM, MIR4748, RAG2, LY75, ACCSL, EXT2, ASS1, LY75-CD302, ICAM5, ICAM4, CCDC148, ZNF121, ZNF560, TRAF6, MMADHC, CSRNP3, SLC35C1, ILF3-DT, OR1J1, OR1L8, OR1J2, OR1N1, OR1N2, OR1J4, OR1L4,
OR1L3, OR1L1, KANK3, MAPK8IP1, DNM2, CRY2, ALKBH3, ALKBH3-AS1, OR4C16, MYO1F, ALX4, FAM90A10, FAM90A7, OR8I2, OR8H2, TOR4A, BAZ2B, DAPL1, ICAM3, OLFM2, GPR21, MIR600, MIR600HG, STRBP, QSOX2,
ZBTB26, ZBTB6, SNORD90, MORN5, NDUFA8, PRPF40A, MIR601, CRB2, LHX2, OR5D16, TRIM51, OR10AG1, OR7E5P, OR5F1, TRIM44, OR5AS1, RND3, FUBP3, GAPVD1, SYT13, CSTF3-DT, CSTF3, PTPRM, KIF5C, SLC5A12,
OR5C1, OR1K1, OR1L6, OR1Q1, OR1B1, LHX6, MIR1343, C11orf91, LIN7C, CCDC34, BBOX1, BDNF-AS, OR4C15, ELF5, OR8H3, OR5J2, OR8K5, OR8J3, FBXO3, PTGS1, MRRF, RBM18, GPR107, FAM181B, OR5D18,
OR5L2, PAX6, PDCL, RC3H2, SPAG11A, NCS1, COL5A1, OR5W2, OR5I1, LINC02716, LINC01387, EIF3M, RCN1, DEPDC7, RABEPK, HSPA5, HIPK3, CLEC4G, LOC100507384, TP53I11, LOC221122, LINC00294, EPC2, WDR38, RPL35,
ILF3, ABL1, FIBIN, OLFML2A, NR5A1, ADGRD2, GOLGA1, ARPC5L, CCDC90B, CD209, CLEC4GP1, BDNF, CAT, DDIAS, OR5T2, SNORA70E, NRON, OR5D13, OR5L1, OR5D14, SLC25A37, MIR4478, NAT10, LMO2, LOC100129034,
COMMD9, CCDC73, PRRG4, PAX6-AS1, PABPC1P2, LYPD6, FCER2, TRAPPC5, MCEMP1, CD44, TCP11L1, ARL14EP, FSHB, MEGF9, CDK5RAP2, DEFB4B, MUC15, MIR181A2HG, MIR181B2, MIR181A2, SESTD1, RETN, STXBP2, PET100, PCP2,
PRCP, APIP, AMBP, XAB2, IFTAP, CLEC4M, KIAA1549L, LAMC3, MIR610, BBS10, PCF11, ANKRD42, RAB30-DT, FMNL2, RAB30, ATP6V1G1, TMEM268, OR5T3, KCNJ3, RABGAP1, PAMR1, KIF12, MIR455, LOC100128573, CACNB4,
GGTA1P, CAPRIN1, ZNG1E, FOXD4L3, QSER1, PRDM11, EVI5L, FLJ22184, LYPLA2P2, SGSM3, CCL25, KCNA4, MAPKAP1, LOC100288842, PSMD5, LRRC37A5P, GNG10, UGCG, MIR4668, SHOC1, SUSD1, RNU6-16P, SCAI, CAMSAP3, DEFB4A,
LGR4, OSBPL8, KIF18A, DCDC1, KLF4, EHF, NEK6, OR8K1, OR8K3, OR5T1, OR8H1, SAXO5, ZNF358, TNFSF15, HDHD3, ALAD, POLE3, BSPRY, C9orf43, PPP6C, ZEB2-AS1, SLC46A2
